Organism: Homo sapiens
Source: miEAA, miRTarBase mature

microRNAs (85):
- hsa-miR-1249-5p
- hsa-miR-764
- hsa-miR-4728-5p
- hsa-miR-7106-5p
- hsa-miR-6742-3p
- hsa-miR-6127
- hsa-miR-4667-3p
- hsa-miR-939-3p
- hsa-miR-4739
- hsa-miR-6125
- hsa-miR-5197-3p
- hsa-miR-3182
- hsa-miR-3202
- hsa-miR-6873-5p
- hsa-miR-4635
- hsa-miR-4469
- hsa-miR-629-5p
- hsa-miR-221-3p
- hsa-miR-765
- hsa-miR-6839-3p
- hsa-miR-4644
- hsa-miR-6852-5p
- hsa-miR-4743-3p
- hsa-miR-573
- hsa-miR-4510
- hsa-miR-4779
- hsa-miR-3665
- hsa-miR-7154-3p
- hsa-miR-488-3p
- hsa-miR-4685-3p
- hsa-miR-4769-3p
- hsa-miR-149-3p
- hsa-miR-6721-5p
- hsa-miR-6794-3p
- hsa-miR-4306
- hsa-miR-5009-3p
- hsa-miR-3179
- hsa-miR-4736
- hsa-miR-6888-3p
- hsa-miR-6785-5p
- hsa-miR-4784
- hsa-miR-6130
- hsa-miR-1321
- hsa-miR-215-3p
- hsa-miR-3616-5p
- hsa-miR-7847-3p
- hsa-miR-6773-3p
- hsa-miR-6783-5p
- hsa-miR-766-5p
- hsa-miR-578
- hsa-miR-4714-5p
- hsa-miR-548av-3p
- hsa-miR-2052
- hsa-miR-1237-3p
- hsa-miR-185-5p
- hsa-miR-26b-5p
- hsa-miR-6797-5p
- hsa-miR-3938
- hsa-miR-4756-5p
- hsa-miR-6129
- hsa-miR-6133
- hsa-miR-146a-3p
- hsa-miR-486-3p
- hsa-miR-4287
- hsa-miR-29b-2-5p
- hsa-miR-1343-3p
- hsa-miR-526b-5p
- hsa-miR-6894-5p
- hsa-miR-485-5p
- hsa-miR-3150b-3p
- hsa-miR-548v
- hsa-miR-1253
- hsa-miR-5196-3p
- hsa-miR-6783-3p
- hsa-miR-4795-5p
- hsa-miR-140-5p
- hsa-miR-1470
- hsa-miR-222-3p
- hsa-miR-4639-3p
- hsa-miR-548g-3p
- hsa-miR-7974
- hsa-miR-6883-5p
- hsa-miR-187-5p
- hsa-miR-5088-3p
- hsa-miR-6884-5p

microRNA set: GPR107
